# acylglycerol kinase activity

Organism: Caenorhabditis elegans
Source: Gene Ontology annotations
Aspect: molecular function
Evidence codes: IBA biological aspect of ancestor

Catalysis of the reaction: ATP + acylglycerol = ADP + acyl-sn-glycerol 3-phosphate.

Genes annotated directly (1):
- F52C9.3 (uncharacterized protein): enables, IBA

Identifier: GO:0047620
Parent terms: is a kinase activity; is a phosphotransferase activity, alcohol group as acceptor
